C-5 sterol desaturase activity
Candida parapsilosis CDC317, Gene Ontology annotations

Catalysis of the reaction: 5,7,24(28)-ergostatrienol + O2 + NADPH = 5,7,22,24(28)-ergostatetraenol + 2 H2O + NADP+.

Identifier: GO:0000248
Synonyms: sterol-C5-desaturase activity
Parent terms: is a sterol desaturase activity
Aspect: molecular function
Evidence codes: IMP mutant phenotype

Genes annotated directly (1):
- ERG3 (C-5 sterol desaturase): enables, IMP PMID:28630186
